Protein kinase N3 (PKN3)
Therapeutic Target Database, clinical trial target

Gene: PKN3
Synonyms: Serine/threonine-protein kinase N3; Protein-kinase C-related kinase 3; Protein kinase PKN-beta; PKNBETA
EC number: EC 2.7.11.13
Function: Contributes to invasiveness in malignant prostate cancer.

Drugs by highest clinical status
Phase 1: Atu-027 (modulator)
